GO term: CCR4-NOT complex
Species: Candida dubliniensis CD36
Database: Gene Ontology annotations
Description: The Ccr4-Not complex is an eukaryotically conserved deadenylase that can initiate cytoplasmic mRNA decay, and reduce translation by releasing poly(A)-binding protein (Pab1/PABPC1). Ccr4-Not contains seven core subunits, including two poly(A)-specific exonucleases, Ccr4/CNOT6/CNOT6L and Caf1/Pop2/CNOT7/CNOT8.
Identifier: GO:0030014
Parent terms: is a intracellular protein-containing complex
Aspect: cellular component
Evidence codes: IEA electronic annotation

Genes annotated directly: part of, IEA (7):
CCR4, CD36_00270, CD36_73530, CDC39, NOT4, NOT5, POP2
